microRNA set: NONHSAG000092
Species: Homo sapiens
Database: miEAA, NPInter mature

microRNAs (35):
hsa-miR-146a-3p, hsa-miR-3118, hsa-miR-29b-2-5p, hsa-miR-328-3p, hsa-miR-103a-2-5p, hsa-miR-4735-5p, hsa-miR-29a-5p, hsa-miR-3666, hsa-miR-665, hsa-miR-613, hsa-miR-199b-5p, hsa-miR-422a, hsa-miR-301a-3p, hsa-miR-6835-3p, hsa-miR-130b-3p, hsa-miR-31-5p, hsa-miR-339-5p, hsa-miR-18a-3p, hsa-miR-454-3p, hsa-miR-134-5p, hsa-miR-7153-5p, hsa-miR-491-3p, hsa-miR-4295, hsa-miR-423-5p, hsa-miR-331-3p,
hsa-miR-195-3p, hsa-miR-199a-5p, hsa-miR-3184-3p, hsa-miR-378c, hsa-miR-224-5p, hsa-miR-330-3p, hsa-miR-130a-3p, hsa-miR-18b-5p, hsa-miR-146b-5p, hsa-miR-301b-3p
